# barbed-end actin filament capping

Organism: Drosophila melanogaster
Source: Gene Ontology annotations
Aspect: biological process
Evidence codes: IBA biological aspect of ancestor; IDA direct assay; IEA electronic annotation; IMP mutant phenotype; NAS non-traceable author statement

The binding of a protein or protein complex to the barbed (or plus) end of an actin filament, thus preventing the addition, exchange or removal of further actin subunits.

Genes annotated directly (2):
- cpa (capping protein alpha): involved in, IMP PMID:24788460; NAS PMID:24788460; IEA; IBA
- cpb (capping protein beta): involved in, IMP PMID:24788460; NAS PMID:24788460; IDA PMID:8682865; IEA; 1 more

Genes annotated directly: involved in, IBA (5):
Gel, qua, Svil, twf, fliI

Complexes and other annotated entities (1):
- F-actin capping protein complex: involved in, NAS PMID:24788460

Identifier: GO:0051016
Synonyms: barbed-end actin capping activity; barbed-end F-actin capping activity; plus-end actin filament capping activity; plus-end F-actin capping activity
Parent terms: is a actin filament capping
